Organism: Homo sapiens
Source: Harmonizome dataset HMDB Metabolites of Enzymes
Set type: metabolite
Association: protein-metabolite associations by manual literature curation
Measurement: association by literature curation

Genes (34):
- APOA1 (apolipoprotein A1)
- APOA4 (apolipoprotein A4)
- APOA5 (apolipoprotein A5)
- APOB (apolipoprotein B)
- APOC3 (apolipoprotein C3)
- APOE (apolipoprotein E)
- CD36 (CD36 molecule (CD36 blood group))
- CEL (carboxyl ester lipase)
- CES1 (carboxylesterase 1)
- CETP (cholesteryl ester transfer protein)
- CPT1A (carnitine palmitoyltransferase 1A)
- CPT1B (carnitine palmitoyltransferase 1B)
- CPT2 (carnitine palmitoyltransferase 2)
- DGAT1 (diacylglycerol O-acyltransferase 1)
- DGAT2 (diacylglycerol O-acyltransferase 2)
- LIPA (lipase A, lysosomal acid type)
- LIPC (lipase C, hepatic type)
- LIPE (lipase E, hormone sensitive type)
- LIPF (lipase F, gastric type)
- LIPG (lipase G, endothelial type)
- LPL (lipoprotein lipase)
- MGLL (monoglyceride lipase)
- MOGAT1 (monoacylglycerol O-acyltransferase 1)
- MOGAT2 (monoacylglycerol O-acyltransferase 2)
- MOGAT3 (monoacylglycerol O-acyltransferase 3)
- MTTP (microsomal triglyceride transfer protein)
- P4HB (prolyl 4-hydroxylase subunit beta)
- PLB1 (phospholipase B1)
- PNLIP (pancreatic lipase)
- PNLIPRP1 (pancreatic lipase related protein 1)
- PNLIPRP2 (pancreatic lipase related protein 2 (gene/pseudogene))
- PNPLA3 (patatin like domain 3, 1-acylglycerol-3-phosphate O-acyltransferase)
- PNPLA4 (patatin like domain 4, phospholipase and triacylglycerol lipase)
- SLC27A1 (solute carrier family 27 member 1)

Gene set: TG(24:1(15Z)/22:5(7Z,10Z,13Z,16Z,19Z)/18:4(6Z,9Z,12Z,15Z))
Link: http://www.hmdb.ca/metabolites/HMDB52359
